Organism: Rattus norvegicus
Source: Alliance of Genome Resources disease annotations
Evidence codes: IEA electronic annotation

Associated genes (2):
- Aqp1 (aquaporin 1): marker via orthology, IEA based on AQP1 (Hsa)
- Aqp4 (aquaporin 4): marker via orthology, IEA based on AQP4 (Hsa)

Disease: central pontine myelinolysis
A demyelination disease that is characterized by severe damage to the myelin sheath of the pons' nerve cells and has symptom acute paralysis, has symptom dysphagia, and has symptom dysarthria.
Identifier: DOID:636
Synonyms: central pontine myelinoclasis; extrapontine myelinoclases; extrapontine myelinoclasis; extrapontine myelinolysis; osmotic demyelination syndrome
Parent terms: is a demyelinating disease; is a Metabolic Brain Diseases
